# Ethidium

Organism: Homo sapiens
Source: DSigDB
Evidence: text mining of abstracts

Genes named with it (39):
- ATP1B1 (ATPase Na+/K+ transporting subunit beta 1): PMID 22425286, 22906146, 21419607, 21419607, 22876175, 22961443
- CASP8 (caspase 8): PMID 22207219, 22396790, 21194614, 21826987, 21309636, 24223611
- HMOX1 (heme oxygenase 1): PMID 21371450, 22203369, 22203369, 22163265, 24563378
- TNF (tumor necrosis factor): PMID 21566867, 23259636, 21419121, 24063161, 23228257, 21826987
- ATP8A2 (ATPase phospholipid transporting 8A2): PMID 20553835, 21419607, 21451035, 21103213, 24091672, 24019909
- CASP9 (caspase 9): PMID 23027807, 22578288, 22396790, 24607184, 23820203, 23911518
- TP53 (tumor protein p53): PMID 20005328, 21476192, 22901138, 22420305, 21720516, 20963789
- CYCS (cytochrome c, somatic): PMID 22283143, 22578288, 21118682, 23807740, 23927876, 22203369
- MAPK3 (mitogen-activated protein kinase 3): PMID 21355419, 20707645, 20064577, 21320518, 21948520, 24953033
- INS (insulin): PMID 20361177, 25018588, 22569071, 20064577, 20006636, 21745095
- TCOF1 (treacle ribosome biogenesis factor 1): PMID 22695131, 24362853, 24940577, 20947362, 20162647, 21902895
- CASP3 (caspase 3): PMID 23851347, 24877040, 23200222, 23391122, 19768531, 21371450
- ROS1 (ROS proto-oncogene 1, receptor tyrosine kinase): PMID 22905588, 23726292, 21600977, 20043934, 22150157, 21116852
- OPTN (optineurin): PMID 21890698, 24851271, 21104143, 21093514, 22308732
- P2RY2 (purinergic receptor P2Y2): PMID 20529664, 22493804, 23792296, 23792296, 24851271, 22644907
- SOD1 (superoxide dismutase 1): PMID 24741714, 21067130, 24953033, 21443684, 21443684, 19615686
- HEBP1 (heme binding protein 1): PMID 21371450, 21295107, 21175587, 22163265, 20805228
- CDT1 (chromatin licensing and DNA replication factor 1): PMID 22199281, 22351672, 21887461, 21887461, 22326892, 21187464
- TIMM8A (translocase of inner mitochondrial membrane 8A): PMID 22559967, 24127683, 21162141, 23732481, 22485252
- AATF (apoptosis antagonizing transcription factor): PMID 24741714, 23089532, 22286807, 22286807, 22286807
- GLI2 (GLI family zinc finger 2): PMID 25078358, 23259636, 22400713, 24989276, 23792296
- CDK4 (cyclin dependent kinase 4): PMID 21540247, 23233819, 21187473, 21234300, 21234300
- KSR1 (kinase suppressor of ras 1): PMID 21515321, 19833777, 24847423, 20853188, 23462018, 22503881
- PANX1 (pannexin 1): PMID 24590064, 21228152, 23583931, 21148774, 21148774, 22553206
- GFAP (glial fibrillary acidic protein): PMID 22392117, 22420305, 21355419, 24383076, 20707645
- BCL2 (BCL2 apoptosis regulator): PMID 21600167, 22985579, 23747734, 23797737, 20162647, 22396790
- SLC7A1 (solute carrier family 7 member 1): PMID 21600977, 21085892, 22396790, 22142698, 21745095, 22286031
- LDHA (lactate dehydrogenase A): PMID 21651765, 21651765, 19815039, 21914721, 22126019, 22908164
- TRAPPC9 (trafficking protein particle complex subunit 9): PMID 19783298, 20552606, 20707645, 24316013, 21762531, 21131731
- MTR (5-methyltetrahydrofolate-homocysteine methyltransferase): PMID 24877040, 21996274, 19768531, 21470565, 23089532, 22583443
- HSPA4 (heat shock protein family A (Hsp70) member 4): PMID 23046978, 25025047, 24339891, 22090287, 22163265
- PGP (phosphoglycolate phosphatase): PMID 23344115, 22169763, 24690555, 24480545, 21270970, 19852999
- EPHB2 (EPH receptor B2): PMID 23027807, 20707645, 21941410, 22943142, 24562010
- CBX8 (chromobox 8): PMID 23344115, 24127683, 24041711, 23634795, 23338489, 23170075
- PRDX2 (peroxiredoxin 2): PMID 22876175, 22351672, 21282456, 22950454, 24634217, 21175587
- CYLD (CYLD lysine 63 deubiquitinase): PMID 20518506, 20481514, 21439377, 20656464, 22821430, 20043934
- RHO (rhodopsin): PMID 23370269, 23899884, 21310905, 22558975, 21270970, 22472946
- GJA1 (gap junction protein alpha 1): PMID 21600880, 20881238, 20881238, 21451035, 20361177, 24383076
- DECR1 (2,4-dienoyl-CoA reductase 1): PMID 21088470, 21806604, 21850256, 20122895, 23668959, 23573415
